myoblast differentiation
Homo sapiens, Harmonizome dataset GO Biological Process Annotations 2023

The process in which a relatively unspecialized cell acquires specialized features of a myoblast. A myoblast is a mononucleate cell type that, by fusion with other myoblasts, gives rise to the myotubes that eventually develop into striated muscle fibers. (Gene Ontology, GO_0045445)

Link: http://amigo.geneontology.org/amigo/term/GO_0045445
Set type: biological process
Association: gene-biological process associations from curated gene annotations
Measurement: association by literature curation

Genes (21):
- NOTCH1 (notch receptor 1)
- REST (RE1 silencing transcription factor)
- HINFP (histone H4 transcription factor)
- DDX17 (DEAD-box helicase 17)
- DDX5 (DEAD-box helicase 5)
- TBXT (T-box transcription factor T)
- JAG1 (jagged canonical Notch ligand 1)
- RBPJ (recombination signal binding protein for immunoglobulin kappa J region)
- PLEKHM3 (pleckstrin homology domain containing M3)
- MAPK12 (mitogen-activated protein kinase 12)
- IGF1 (insulin like growth factor 1)
- EPAS1 (endothelial PAS domain protein 1)
- MYOCD (myocardin)
- NRG1 (neuregulin 1)
- RB1 (RB transcriptional corepressor 1)
- SDC1 (syndecan 1)
- SOX15 (SRY-box transcription factor 15)
- ITGB1 (integrin subunit beta 1)
- TCF7L2 (transcription factor 7 like 2)
- MBNL1 (muscleblind like splicing regulator 1)
- SRF (serum response factor)
